Gene-disease associations from all sources, text mining included, DisGeNET
Organism: Homo sapiens

Chronic urinary tract infection: TLR4, AMBP, PLAAT4, TLR2
Chronic visceral pain: ADCY1, CRH, TRPV1
Chronic wasting disease (CWD): PRNP, POU3F3, PRDX2, UQCC2, BPIFA4P
Chronic wheezing: SCGB1A1
Chronobiology Disorders: AHR, PPARG, SGO1
Chudley-Mccullough syndrome: GPSM2, AKNAD1, ACTB, SELE, VEGFA
Chylomicronemia syndrome: LPL, APOC2
Chylopericardium: PLAT, PTGS2, TSC1, TSC2
Chylothorax, congenital: ITGA9, ELK3, FOXC2, ITGB1, SST
Chylous effusion: VEGFD, MTOR
Cicatricial ectropion: ABCA1, ABCA12
Cicatricial stenosis: MAGI1
Cicatrix: SMAD4, MMP9, ALK, HLA-A
Cigarette-paper scars: CTSC, COL3A1, COL5A1, COL5A2, SLC39A13
Ciliary Body Spasm: GCG, OXT
Ciliary Dyskinesia, Primary, 5: HYDIN
Ciliary Dyskinesia, Primary, 7, With Or Without Situs Inversus: DNAH11
Ciliary body coloboma: NAA10, BCOR
Cilioretinal artery (disorder): SERPINE1, PRXL2A
Cilioretinal artery occlusion: LPA
Circadian dysrhythmia: PRL, ACSM3
Circovirus Infections: C1QBP, CD8A, ING2, LMNA
Circulatory depression: PIK3CA, PIK3CB, PIK3CD, PIK3CG, PTEN
Circumlocution: FLVCR1
Cirrhosis - non-alcoholic: IL6
Cirrhosis and chronic liver disease: GOLM1, COMMD1
Cirrhosis, Familial: KRT8, KRT18
Cirrhotic cardiomyopathy: HOTAIR
Citrin deficiency: SLC25A13, AFP, GPD2, SLC10A1, SPINK1
Citrullinemia Type 1: ASS1, AAVS1, ARSD, SLC25A13, PRMT7
Clasp-Knife Spasticity: CNR1
Class 2 Uveal Melanoma: BAP1
Class I malocclusion: IL16
Class I obesity: CRP, GCG
Classic Congenital Adrenal Hyperplasia: POMC, CRH, CYP11B1, CYP21A2
Classic Maple Syrup Urine Disease: BCKDHA, BCAT2, BCKDHB, DBT, PPM1K
Classic Pelizaeus-Merzbacher Disease: LMNB1, PLP1
Classic medulloblastoma: PARP1, SHH, EFS
Classical Burkitt Lymphoma: MYC
Classical Lissencephalies and Subcortical Band Heterotopias: DCX, MNT
